SLC22A13 (Homo sapiens): relations recorded in curated interaction databases

SLC22A13 interacts with CCPG1 (IntAct/BioGRID) [PMID 28514442, 33961781]; SEMG1 (IntAct/BioGRID) [PMID 28514442, 33961781]; SEMG2 (IntAct/BioGRID) [PMID 28514442, 33961781].